# PMC3142910__F5

Organism: Homo sapiens
Source: Harmonizome dataset PFOCR Pathway Figure Associations 2023
Set type: pathway

Schematic representation showing proposed role of TMPRSS6 regulation by the BMP6-SMAD signaling pathway and iron via ID1 (Pathway Figure Optical Character Recognition, )

Genes (8):
BMP6, HFE, ID1, SMAD1, SMAD4, SMAD5, SMAD7, TMPRSS6

Study: PMC3142910
Link: https://pfocr.wikipathways.org/figures/PMC3142910__F5.html
